# inositol-1,4-bisphosphate 1-phosphatase activity

Organism: Dictyostelium discoideum
Source: Gene Ontology annotations
Aspect: molecular function
Evidence codes: IEA electronic annotation; ISS sequence or structural similarity

Catalysis of the reaction: 1D-myo-inositol 1,4-bisphosphate + H2O = 1D-myo-inositol 4-phosphate + phosphate.

Genes annotated directly (2):
- DDB_G0268652 (3',5'-bisphosphate nucleotidase): enables, IEA; ISS
- bpnt1 (3',5'-bisphosphate nucleotidase 1): enables, IEA; ISS

Identifier: GO:0004441
Parent terms: is a inositol bisphosphate phosphatase activity
